GO Biological Process Annotations 2023
Organism: Homo sapiens
Source: Harmonizome
curated annotations of genes with biological processes

## L-valine transmembrane transport
Genes: SLC43A1

## histone H3-K36 trimethylation
The modification of histone H3 by addition of three methyl groups to lysine at position 36 of the histone. (Gene Ontology, GO_0097198)
Genes: SETD2

## regulation of AIM2 inflammasome complex assembly
Genes: GBP2, GBP5, PYDC5, TRIM11

## response to iron(II) ion
Any process that results in a change in state or activity of a cell or an organism (in terms of movement, secretion, enzyme production, gene expression, etc.) as a result of an iron(II) ion stimulus. (Gene Ontology, GO_0010040)
Genes: ACO1, SNCA

## histone H4-R3 demethylation
The modification of histone H4 by the removal of a methyl group from arginine at position 3 of the histone. (Gene Ontology, GO_0070079)
Genes: JMJD6

## tyrosine biosynthetic process
Genes: PAH

## regulation of transferrin receptor binding
Genes: B2M, HFE

## regulation of plasma membrane organization
Any process that modulates the frequency, rate or extent of plasma membrane organization. (Gene Ontology, GO_1903729)
Genes: GSN, MYH9, NOX5, RAB3A, SYTL4

## protein repair
The process of restoring a protein to its original state after damage by such things as oxidation or spontaneous decomposition of residues. (Gene Ontology, GO_0030091)
Genes: FN3K, MSRA, MSRB1, MSRB2, MSRB3, PCMT1

## fatty acid primary amide biosynthetic process
Genes: PAM

## DNA methylation involved in embryo development
The covalent transfer of a methyl group to C-5 of cytosine that contributes to the epigenetic regulation of embryonic gene expression. (Gene Ontology, GO_0043045)
Genes: STPG4, METTL23, PICK1, TET3, ZDBF2, ZFP57

## netrin-activated signaling pathway
A series of molecular events initiated by the binding of a netrin protein to a receptor on the surface of the target cell, and ending with regulation of a downstream cellular process, e.g. transcription. Netrins can act as chemoattractant signals for some cells and chemorepellent signals for others. Netrins also have roles outside of cell and axon guidance. (Gene Ontology, GO_0038007)
Genes: PTK2, SHTN1, UNC5A

## protein localization to tricellular tight junction
Genes: ILDR1, LSR

## histone H3-K27 demethylation
The modification of histone H3 by the removal of a methyl group from lysine at position 27 of the histone. (Gene Ontology, GO_0071557)
Genes: KDM6A, KDM6B, UTY

## UDP-glucuronate metabolic process
The chemical reactions and pathways involving UDP-glucuronate, a substance composed of glucuronic acid in glycosidic linkage with uridine diphosphate. (Gene Ontology, GO_0046398)
Genes: CSGALNACT1, UGDH

## protein localization to nuclear inner membrane
Genes: NUP155, NUP54, TMEM147

## protein localization to axon
Genes: ANK3, CNTN2, CNTNAP1, CNTNAP2, EPB41L3

## mitochondrial ADP transmembrane transport
Genes: SLC25A4, SLC25A41, SLC25A5

## regulation of telomeric D-loop disassembly
Genes: TERF1, TERF2

## histone glutamine methylation
The modification of a histone by addition of a methyl group to an glutamine residue. (Gene Ontology, GO_1990258)
Genes: FBL, FBLL1

## cellular response to pyrimidine ribonucleotide
Genes: P2RY6

## glycerol catabolic process
The chemical reactions and pathways resulting in the breakdown of glycerol, 1,2,3-propanetriol, a sweet, hygroscopic, viscous liquid, widely distributed in nature as a constituent of many lipids. (Gene Ontology, GO_0019563)
Genes: TKFC, TPI1

## septin ring organization
Control of the formation, spatial distribution, and breakdown of the septin ring. (Gene Ontology, GO_0031106)
Genes: ANLN, RTKN

## negative regulation of DNA ligase activity
Genes: TFIP11

## termination of signal transduction
The signaling process in which signal transduction is brought to an end rather than being reversibly modulated. (Gene Ontology, GO_0023021)
Genes: GBA1, PRKCD, SMPD1

## protein localization to early endosome
A process in which a protein is transported to, or maintained in, a location within an early endosome. (Gene Ontology, GO_1902946)
Genes: LRRC7, NELL1, SCRIB

## regulation of mRNA cleavage
Any process that modulates the frequency, rate or extent of mRNA cleavage, any process in which a pre-mRNA or mRNA molecule is cleaved at specific sites or in a regulated manner. (Gene Ontology, GO_0031437)
Genes: NUDT21

## regulation of mesenchymal stem cell migration
Genes: FBXO5

## ureteric bud formation
The developmental process pertaining to the initial formation of the ureteric bud from the Wolffian duct. This process begins when the bud protrudes from the duct and ends when it is a recognizable bud. (Gene Ontology, GO_0060676)
Genes: GATA3

## nonfunctional rRNA decay
An rRNA catabolic process that results in the targeted detection and degradation of aberrant rRNAs contained within translationally defective ribosomes, thereby acting as a quality-control system. (Gene Ontology, GO_0070651)
Genes: PELO

